Organism: Caenorhabditis elegans
Source: WormEnrichr library GO Biological Process GeneRIF Predicted zscore
Set type: genes predicted for the term from their co-expression with genes already linked to it

Genes (200):
abi-1, aka-1, algn-9, ama-1, ani-1, apc-17, apr-1, attf-3, B0511.12, baz-2, bltp-2, brf-1, C01F1.6, C06B8.7, C09H10.5, C32D5.10, C33A11.2, C50B6.3, C50E3.5, C50F2.2, cam-1, cbd-1, cbp-1, cbpl-1, cdc-14,
cdk-12, ced-3, ced-4, ced-9, ceh-58, cip-2A, clk-2, clr-1, cmtr-1, cnt-2, cpg-1, crml-1, csk-1, cye-1, cyk-1, cyld-1, D1044.6, daf-18, dagl-2, depd-5, dgk-4, dhhc-8, dip-2, dog-1, efa-6,
egl-27, egrh-3, emb-30, emb-5, F12F6.1, F13B12.6, F26G1.1, F33E11.3, F41H10.3, F45F2.10, F53C11.5, F55A12.5, F56C9.10, fcho-1, fzr-1, gex-3, gld-4, glp-1, gon-4, gsox-1, him-1, hmp-1, hmp-2, hrpu-1, hum-1,
ikke-1, ing-3, ints-1, jmjd-2, K09E3.7, K10C3.4, kin-4, lat-1, lem-3, let-526, let-711, let-765, lin-13, lin-36, lin-45, lmbr-1, lst-4, lst-6, M01B12.4, M03C11.3, M04F3.5, M106.2, maco-1, mask-1, mbk-2,
meg-1, mel-11, mel-28, mex-5, mig-38, mrck-1, mre-11, mrp-4, mtm-3, nfx-1, nhl-2, nmy-2, noca-1, npp-14, npp-3, npp-7, num-1, par-3, pdzd-8, phac-1, picc-1, pig-1, pis-1, pod-1, pole-1,
ppm-1.D, pqn-20, pqn-59, pqn-87, prom-1, ptc-1, puf-5, pup-2, R10E4.11, rbc-2, rbm-12, rbm-26, rbr-2, rcor-1, rict-1, rig-4, rin-1, rskn-1, sam-10, sax-7, scc-3, sel-5, sel-8, set-16, sin-3,
slfl-5, smc-4, smc-6, snrp-200, spe-39, spk-1, sqv-5, ssl-1, sumv-1, sup-17, supr-1, sur-2, T11G6.5, T19B4.5, T23B12.6, T24B8.7, taf-6.2, tag-266, tam-1, tbc-20, tbc-9, tmem-131, tol-1, top-2, trcs-2,
tres-1, trr-1, tsct-2, ttc-17, unc-101, unc-34, unc-40, unc-71, unc-84, usp-48, vab-1, W04A8.6, wdr-20, wdr-5.3, wee-1.3, wnk-1, xpo-1, Y34D9A.7, Y50D7A.8, Y56A3A.16, zfp-1, ZK688.5, ztf-8, zyg-11, zyg-9

Gene set: engulfment of apoptotic cell (GO:0043652)
